Organism: Homo sapiens
Source: Probes & Drugs

Targets (11):
- ALDH1A1 (aldehyde dehydrogenase 1 family member A1): biochemical pActivity 4.5
- CYP1A2 (cytochrome P450 family 1 subfamily A member 2): biochemical pActivity 5.1
- CYP2C19 (cytochrome P450 family 2 subfamily C member 19): biochemical pActivity 5.65
- CYP2C9 (cytochrome P450 family 2 subfamily C member 9): biochemical pActivity 4.45
- CYP2D6 (cytochrome P450 family 2 subfamily D member 6 (gene/pseudogene)): biochemical pActivity 4.6
- CYP3A4 (cytochrome P450 family 3 subfamily A member 4): biochemical pActivity 5.15
- HPGD (15-hydroxyprostaglandin dehydrogenase): biochemical pActivity 4.5
- KDM4E (lysine demethylase 4E): biochemical pActivity 4.5
- KMT2A (lysine methyltransferase 2A): biochemical pActivity 5.0
- MAPT (microtubule associated protein tau): biochemical pActivity 4.85
- MEN1 (menin 1): biochemical pActivity 5.0

Compound: WAY-312522
